# cGMP biosynthetic process

Organism: Gallus gallus
Source: Gene Ontology annotations
Aspect: biological process
Evidence codes: IBA biological aspect of ancestor; IEA electronic annotation; ISS sequence or structural similarity

The chemical reactions and pathways resulting in the formation of cyclic GMP, guanosine 3',5'-phosphate.

Genes annotated directly (7):
- NPR2 (natriuretic peptide receptor 2): involved in, IBA; IEA
- NPPA (natriuretic peptide A): acts upstream of, ISS | involved in, IBA
- LOC107055115: involved in, IBA
- NPPC (natriuretic peptide C): involved in, IBA | acts upstream of, ISS
- GUCY2C (guanylate cyclase 2C): involved in, IBA
- GUCY1B4 (guanylate cyclase 1, soluble, beta 4): involved in, IEA
- GUCY1A2 (guanylate cyclase 1 soluble subunit alpha 2): involved in, IEA

Genes annotated directly: involved in, IEA; IBA (5):
A0A8V0Z941, GUCY1A3, GUCY1B3, GUCY2D, LOC431640

Identifier: GO:0006182
Synonyms: cGMP anabolism; cGMP biosynthesis; cGMP formation; cGMP synthesis
Parent terms: is a purine ribonucleotide biosynthetic process; is a cyclic nucleotide biosynthetic process; is a cGMP metabolic process
